Disease: spondylometaphyseal dysplasia Megarbane-Dagher-Melike type
Species: Xenopus laevis
Database: Alliance of Genome Resources disease annotations
Description: A spondylometaphyseal dysplasia that has material basis in homozygous or compound heterozygous mutation in the PAM16 gene on chromosome 16p13.3.
Identifier: DOID:0112304
Synonyms: Chondrodysplasia, Megarbane-Dagher-Melki Type; Megarbane-Dagher-Melike type chondrodysplasia; Megarbane-Dagher-Melki type of spondylometaphyseal dysplasia; PAM16-RELATED CONDITION; SMDMDM; spondylometaphyseal dysplasia, Megarbane-Dagher-Melki type
Parent terms: is a autosomal recessive disease; is a spondylometaphyseal dysplasia; is a Facies; is a Multiple Abnormalities; is a Dwarfism; is a Developmental Disabilities
Evidence codes: IEA electronic annotation

Associated genes (2):
- pam16.S (presequence translocase associated motor 16 S homeolog): implicated via orthology, IEA based on PAM16 (Hsa)
- pam16.L (presequence translocase associated motor 16 L homeolog): implicated via orthology, IEA based on PAM16 (Hsa)
